# terminal bulb contraction variant

Organism: Caenorhabditis elegans
Source: WormBase phenotype annotations

Variations in the rhythmic contractions of the posterior pharynx (terminal bulb), such as timing, strength etc. In C. elegans contraction of the terminal bulb inverts the grinder, allowing bacteria in front of the grinder to be broken up and transported to the intestine.

Genes whose perturbation gives this phenotype (2):
- eat-17 (Rab GTPase-activating protein eat-17): (allele) WBPaper00001709
- egl-19 (Voltage-dependent L-type calcium channel subunit alpha): (allele) WB:WBVar00000049

Identifier: WBPhenotype:0000328
Parent terms: is a pharyngeal contraction variant
